microRNA set: regulation of ruffle assembly (GO:1900027)
Species: Mus musculus
Database: miEAA, GO Annotations indirect mature

microRNAs (10):
mmu-let-7b-5p mmu-miR-124-3p mmu-miR-149-5p mmu-miR-17-5p mmu-miR-181a-5p mmu-miR-19b-3p mmu-miR-203-3p mmu-miR-297a-5p mmu-miR-301b-3p mmu-miR-340-5p
